Phenotype: resistance to chemicals: decreased (dimethyl diselenide)
Species: Saccharomyces cerevisiae S288C
Database: Saccharomyces Genome Database phenotype annotations
Parent terms: is a resistance to chemicals: decreased

Genes whose perturbation gives this phenotype (1):
- TSA1 (thioredoxin peroxidase TSA1): null, classical genetics PMID:34067304
